Organism: Homo sapiens
Source: MSigDB 2026.2.Hs, KEGG MEDICUS pathways

Members (21):
- KIF3A (kinesin family member 3A)
- KIF3B (kinesin family member 3B)
- KIF3C (kinesin family member 3C)
- KIFAP3 (kinesin associated protein 3)
- TUBA1A (tubulin alpha 1a)
- TUBA1B (tubulin alpha 1b)
- TUBA1C (tubulin alpha 1c)
- TUBA3C (tubulin alpha 3c)
- TUBA3D (tubulin alpha 3d)
- TUBA3E (tubulin alpha 3e)
- TUBA4A (tubulin alpha 4a)
- TUBA8 (tubulin alpha 8)
- TUBB (tubulin beta class I)
- TUBB1 (tubulin beta 1 class VI)
- TUBB2A (tubulin beta 2A class IIa)
- TUBB2B (tubulin beta 2B class IIb)
- TUBB3 (tubulin beta 3 class III)
- TUBB4A (tubulin beta 4A class IVa)
- TUBB4B (tubulin beta 4B class IVb)
- TUBB6 (tubulin beta 6 class V)
- TUBB8 (tubulin beta 8 class VIII)

Gene set: KEGG_MEDICUS_REFERENCE_ANTEROGRADE_AXONAL_TRANSPORT_KINESIN_2
Pathway Definition from KEGG: (KIF3+KIFAP3) == (TUBA+TUBB). Anterograde axonal transport, Kinesin-2. Pathway ID: N01841. Pathway type: Reference. Pathway class: nt06541 Cytoskeleton in neurons.
Exact source: N01841
